YBX3 (Y-box binding protein 3)
Homo sapiens, ChEA3 tissue library, lung

Content: genes co-expressed with the factor in samples of this tissue

Co-expressed genes (300):
MAP3K14, RTEL1, DDX12P, AURKB, RP11-475E11.9, POLR2A, PITX3, CHTF18, TMEM259, NOP2, CTB-60B18.22, PMS2P1, CTD-2139B15.1, RP11-474G23.1, CLASRP, GPHN, RPS6KB2, GBX2, AC006538.4, RP11-49P4.7, WDR70, DHX37, OR10AE3P, VAX2, DAP3,
SEMA4D, ACAD9, HCG4P5, CALR3, KLF2P3, AC145212.1, PTCD3, RP11-109L13.5, AC006486.9, WDR4, DNAJC11, RCC1, KHDC4, LRPPRC, AJM1, HNRNPA2B1, AC005307.3, TGIF1, TROAP, BOLA2P1, MAGOH, TCHH, GARIN5A, MMP17, TMEM217,
RP11-22B23.1, MYBBP1A, CDCA3, KCNC3, SRSF2, RP5-862P8.3, TAF13, ZNRF2P3, ANKRD63, RRP7BP, RAD54L, TFAP2A, PPAN, FBF1, TEAD4, MCIDAS, MECR, ATXN7L2, CTPS1, ABCC11, KIF4B, UNCX, ZNF653, SAFB, GAPDH,
RBM15, SACK1D, AC004987.10, PEX14, H2BC13, RBM19, PRPF38B, H2AC3P, PUS7, H2AC10P, HNRNPAB, CCDC61, RP5-874C20.8, BCL2L12, PMF1-BGLAP, RHOT2, RBM39, AF131216.1, SYCP2L, RP11-77K12.1, PANK4, CCDC137, CT62, OR8B9P, ADGRF3,
FZR1, HAPLN2, ID3, NOM1, TFPI2, PTPN1, MAP4K3, AC141586.5, DNAAF19, EXOSC3, XXBAC-BPG246D15.9, BRME1, UFSP1, KREMEN2, HJURP, CROCCP2, KCTD13, C19orf81, DBF4B, DDN, DDX27, NDOR1, MORN1, WT1, RBM14-RBM4,
GJB7, IFT80, DNAJA1, CTB-14A14.2, H3C8, KCNK15, CTC-512J12.6, TEKT4P2, VSIG8, DAMA-236L13.20, PUS1, ITFG2, RP11-977G19.10, INO80B, RAD51AP1, H2BC7, RNF123, FAM117A, RRM2, TAF15, TEDC1, USP39, TRPC4AP, LNP1, DCAF8,
SMG5, ACTN2, RNF31, ADCK5, PIP5K1A, SRSF10, H2AC11, NOP58, H4C16, PHF20, CCDC142, NOC4L, PMS2P4, PAX3, ADRA2C, CCR10, ISYNA1, RP1-169K13.3, AMOTL2, PHOSPHO2, IGHMBP2, USP36, AUP1, PKMYT1, PDSS1,
ZNF852, DLX2, CACTIN, RMND1, TRIP10, RP1-313L4.4, SNRNP70, HOXD11, AC018712.2, PCSK4, ST7L, MAT2A, RP11-96L14.8, REV1, LUC7L2, SPMAP2L, TRAIP, FOXL2, EMG1, WBP11, NFKB2, DCAF15, FANCA, KLF14, C1orf122,
PXN, RP11-140C5.3, METTL1, CDC6, AC104532.2, RP11-1021N1.1, ZNF767P, SINHCAF, FAM43B, CGAS, SRRM1, SFPQ, RTKN, MEF2D, TBX20, SART3, UBE2S, CRH, NANOGNBP3, TIPARP, H2BC4, CDK11B, GATA4, CDK8, ZNF786,
STX16, DDX5, ABCB8, RFC5, PPP4R4, MAGOHB, NAGS, TRAPPC14, NPLOC4, H1-0, NGF, ATP6V0A1, CLNS1A, HNRNPM, PPOX, CH507-9B2.1, ANGPTL6, REEP4, RP11-209A2.1, RP11-53M11.5, NPHP3-ACAD11, NUAK2, BAIAP2, GADD45A, RPS21,
TOP1, SLCO4A1, CLPB, CDCA2, CTD-3105H18.16, PTBP1, SLC45A1, NUP43, DDX31, LRCH4, ZCWPW1, SRRT, ROBO3, HROB, WRAP53, SOX3, METTL25B, PPRC1, CIP2A, SHC1, CDK11A, PRDM13, TCF15, ISL2, TFAP2C,
TLE6, ANAPC7, SLC16A1, EIF5B, USP5, ZNF775, RP11-20I23.3, DAPK3, RRP9, CCDC9, TIGAR, NKX2-8, H1-10, GDF9, TRMT11, RNF121, RP11-33B1.1, RNGTT, H2BC15, UBE2C, SRSF5, CRTC2, TAF2, NOC2L, KRI1
